Eye-adipocyte
Homo sapiens, Enrichr library Tabula Sapiens

Set type: marker genes of a cell type
Resource: https://tabula-sapiens-portal.ds.czbiohub.org/

Genes (100):
RPLP2, PITX1, MT-ND2, RPL10A, RPLP1, RPL12, RPL7A, RPLP0, RPL6, RPL15, RPL23A, RPS7, MT-CYB, RPS29, DHCR24, APOE, RPSA, TPT1, RPL35, RPL21, RPL26, MT-CO2, RPL11, RPL5, RPL3,
MT-ATP6, MT-ND4, MT-CO1, EEF1B2, FAU, UBA52, RPL36, MT-CO3, RPS19, MSMO1, RPS28, RPL8, RPS13, RPS25, RPL9, RPS8, RPL27A, FDPS, RPL37A, MT-ND5, RPS10, EEF1A1, RPS20, SOAT1, RPS18,
RPS2, RPS14, RPL39, RPS5, EEF2, RPL27, RPS16, RPL13A, LGALS7B, PTMA, RPS27, RPS9, SCD, RPL34, RACK1, RPL7, PPIA, SCGB2A2, MT-ND3, RPS3A, MGST1, RPL4, RPS3, RPS11, RPS15,
RPS21, RPL32, RPL28, RPL37, RPS27A, KRT14, RPL19, RPS15A, RPL18, RPL14, RPS6, NACA, RPL30, RPS4X, RPL31, GAL, RPL18A, RPS24, MT-ND1, RPL38, RPL35A, RPL41, RPS23, RPL29, HMGCS1
